Erythropoietic Protoporphyria
Homo sapiens, Harmonizome dataset DisGeNET Gene-Disease Associations

An acute porphyria characterized by a deficiency in the enzyme ferrochelatase, leading to abnormally high levels of protoporphyrin in the tissue. (Human Disease Ontology, DOID_13270)

Link: https://www.disgenet.org/browser/0/1/0/C0162568
Set type: disease
Association: gene-disease associations curated from genetic association studies
Measurement: genetic association by data aggregation from genome-wide association and other genetic association studies

Genes (24):
ABCG2, ALAS1, ALAS2, AREG, BTC, CD38, CLPX, EREG, FECH, GDF15, HAMP, HMBS, HMOX1, POMC, PPOX, SLC25A37, SMARCA4, SUCLA2, TFRC, TNFSF14, TXN, TXNRD1, UROD, UROS
